Curated Gene Ontology annotations of one organism
Evidence codes: EXP inferred from experiment; IDA direct assay; IMP mutant phenotype; IPI physical interaction; ISS sequence or structural similarity

(2E,6E)-farnesyl diphosphate synthase activity (molecular function, GO:0004337)
- CPE1820 (Farnesyl diphosphate synthase): enables, IDA PMID:23493556

AMP binding (molecular function, GO:0016208)
- CPE2055 (Cobalt-dependent inorganic pyrophosphatase): enables, IDA PMID:20303981

L-arginine conjugated cholate hydrolase activity (molecular function, GO:7770007)
- cbh (Bile salt hydrolase/transferase): enables, IDA PMID:38326608

L-aspartate oxidase activity (molecular function, GO:0008734)
- nadB (L-aspartate oxidase): enables, ISS

L-histidine conjugated cholate hydrolase activity (molecular function, GO:7770008)
- cbh: enables, IDA PMID:38326608

L-phenylalanine conjugated cholate hydrolase activity (molecular function, GO:7770006)
- cbh: enables, IDA PMID:38326608

N-acetylneuraminate lyase activity (molecular function, GO:0008747)
- nanA (N-acetylneuraminate lyase): enables, EXP PMID:10419949; enables, EXP PMID:11432751; enables, EXP PMID:9511987

[protein]-3-O-(N-acetyl-D-glucosaminyl)-L-serine/L-threonine O-N-acetyl-alpha-D-glucosaminase activity (molecular function, GO:0102571)
- nagJ (O-GlcNAcase NagJ): enables, ISS

amino acid conjugated cholate hydrolase activity (molecular function, GO:7770003)
- cbh: enables, EXP PMID:38326608

arginine:ornithine antiporter activity (molecular function, GO:0043858)
- arcD (Arginine/ornithine antiporter): enables, ISS

beta-glucuronidase activity (molecular function, GO:0004566)
- bglR (Beta-glucuronidase): enables, EXP PMID:32170007; enables, EXP PMID:26364932

chenodeoxycholoyltaurine hydrolase activity (molecular function, GO:0047742)
- cbh: enables, ISS

choloylglycine hydrolase activity (molecular function, GO:0045302)
- cbh: enables, EXP PMID:7618863; enables, EXP PMID:38326608

cobalt ion binding (molecular function, GO:0050897)
- CPE2055: enables, IDA PMID:22348476

glycerol kinase activity (molecular function, GO:0004370)
- glpK (Glycerol kinase): enables, ISS

glycine-tRNA ligase activity (molecular function, GO:0004820)
- glyQS (Glycine--tRNA ligase): enables, ISS

inorganic diphosphate phosphatase activity (molecular function, GO:0004427)
- CPE2055: enables, IDA PMID:22348476; enables, EXP PMID:20303981

lysophospholipase C activity (molecular function, GO:0140324)
- plc (Phospholipase C): enables, IDA PMID:9426125

manganese ion binding (molecular function, GO:0030145)
- CPE2055: enables, IDA PMID:22348476

metalloendopeptidase activity (molecular function, GO:0004222)
- colA (Collagenase ColA): enables, ISS

peptidoglycan N-acetylglucosaminidase activity (molecular function, GO:0061784)
- CPE1231 (SH3b domain-containing protein): enables, IDA PMID:20190047

peptidoglycan glycosyltransferase activity (molecular function, GO:0008955)
- pbpA (Penicillin-binding protein 1A): enables, ISS

phosphoenolpyruvate carboxylase activity (molecular function, GO:0008964)
- ppcA (Phosphoenolpyruvate carboxylase): enables, IDA PMID:19923749

protein binding (molecular function, GO:0005515)
- nanJ (exo-alpha-sialidase): enables, IPI with UniProtKB:P26831 PMID:18716000
- nagJ: enables, IPI with UniProtKB:P26831 PMID:18716000
- nagH (Hyaluronoglucosaminidase): enables, IPI with UniProtKB:Q8XL08 PMID:18716000; enables, IPI with UniProtKB:Q8XMY5 PMID:18716000

protein dimerization activity (molecular function, GO:0046983)
- glyQS: enables, ISS

serine-type D-Ala-D-Ala carboxypeptidase activity (molecular function, GO:0009002)
- pbpA: enables, ISS

triose-phosphate isomerase activity (molecular function, GO:0004807)
- tpiA (Triosephosphate isomerase): enables, EXP PMID:26206330

carbon fixation (biological process, GO:0015977)
- ppcA: involved in, IDA PMID:19923749

glycerol metabolic process (biological process, GO:0006071)
- glpK: involved in, ISS

hemolysis in another organism (biological process, GO:0044179)
- pfo (Perfringolysin O): involved in, IMP PMID:18078439

oxaloacetate metabolic process (biological process, GO:0006107)
- ppcA: involved in, IDA PMID:19923749

phosphate-containing compound metabolic process (biological process, GO:0006796)
- CPE2055: involved in, IDA PMID:22348476

symbiont-mediated cytolysis of host cell (biological process, GO:0001897)
- pfo: involved in, EXP PMID:26008232

trans, trans-farnesyl diphosphate biosynthetic process (biological process, GO:0045337)
- CPE1820: involved in, IDA PMID:23493556

cytoplasm (cellular component, GO:0005737)
- nadB: located in, ISS

extracellular region (cellular component, GO:0005576)
- colA: located in, EXP PMID:8282691
- pfo: located in, EXP PMID:2878682

Organism: Clostridium perfringens str. 13
